Organism: Homo sapiens
Source: Human Protein Atlas

Genes (435):
ABCG1, ABI3, ACAP1, ACOD1, ADAM19, ADAP2, ADCY7, ADGRE1, ADGRE2, ADGRE3, ADPGK, ADPRH, AIF1, AKNA, ALDH16A1, ANXA2R, AOAH, APOBEC3D, APOBR, APOL2, APOL3, ARAP1, ARHGAP25, ARHGAP30, ARHGAP4,
ARHGAP45, ARHGAP9, ARHGEF1, ARHGEF18, ARL11, ARPC1B, ARPC5, B2M, BATF, BLK, BLVRA, BTN2A2, BTN3A1, BTN3A2, BTN3A3, C1orf162, C1orf54, C1QA, C1QB, C1QC, C5AR2, CALHM6, CARD16, CARD6, CARD8,
CARD9, CASP4, CASP8, CASS4, CCDC88C, CCL5, CCND3, CCR1, CCRL2, CD163, CD163L1, CD1D, CD200R1, CD244, CD274, CD300A, CD300H, CD300LF, CD37, CD40, CD5L, CD68, CD7, CD70, CD86,
CEPT1, CETP, CHST15, CIITA, CLEC4A, CLIC2, CMKLR1, CMTM7, CORO1A, COTL1, CPVL, CR1, CSF1R, CSF2RB, CSF3R, CSK, CTSO, CTSS, CXCL1, CXCL6, CXCR1, CXCR2, CXCR3, CXCR5, CXCR6,
CXorf38, CYBA, CYP7B1, CYTH4, DCLRE1C, DEF6, DENND1C, DEPDC5, DHX58, DNASE1L3, DOK1, DOK2, DOK3, DPEP2, DPYD, DRAM2, DTX3L, ELK3, ELOVL5, ENSG00000142539, ENSG00000248235, ENSG00000249240, ENSG00000279073, ENSG00000289692, ENSG00000289694,
ENSG00000289768, ERAP2, ERICH1, FAM111A, FAM9C, FASLG, FCGR3A, FCGR3B, FCRL6, FERMT3, FES, FGD2, FGD3, FLI1, FLOT2, FLT3LG, FMNL3, FPR2, FPR3, FRAT1, FUT7, GAB3, GBP1, GBP4, GDPD2,
GIMAP1, GIMAP1-GIMAP5, GIMAP2, GIMAP4, GIMAP5, GIMAP6, GIMAP7, GIMAP8, GMFG, GMIP, GP9, GPR132, GPR171, GPR65, GPSM3, GRAP, GRK2, GSAP, GSDMD, GZMA, GZMM, HAVCR2, HCK, HCLS1, HELZ2,
HERC4, HLA-DOA, HLA-DOB, HLA-DQB1, HLA-DRA, HLA-DRB1, HLA-DRB5, HMGB1P1, HMOX1, HNRNPA2B1, HNRNPF, HPS3, HSH2D, IFI16, IFI30, IFNAR2, IFNGR1, IGFLR1, IGHD, IGHD3-10, IGHG1, IGHG3, IGHM, IGSF6, IL10,
IL10RA, IL15, IL24, IL27RA, IL2RB, IL4R, INPP5D, IRAK4, IRF1, IRF2, IRF4, IRF5, ISG20, ITGAD, ITGAL, ITGAX, ITGB7, JADE2, JAK1, JAML, KLRB1, KLRC1, KLRC4, KLRD1, KLRF1,
KLRK1, LAG3, LAIR2, LAP3, LBH, LILRA1, LILRA5, LILRB1, LILRB2, LIMD2, LIPA, LPAR2, LRRC25, LSP1, LST1, LTB, LY6S, LY9, LY96, LYL1, LYN, MAN2B1, MAP4K1, MARCO, MBD4,
MCTP2, MDFIC, MEFV, MFNG, MILR1, MITD1, MLKL, MMP25, MOB3A, MPEG1, MS4A4E, MS4A6A, MS4A7, MX1, MYO1F, MYO1G, MZB1, NABP1, NADK, NCF1, NCKAP1L, NCOA3, NCR3, NDST2, NECAP2,
NFATC2, NFKB2, NFKBIE, NIBAN3, NLRC3, NLRC4, NLRC5, NOX5, NPY5R, NTN4, OAS2, OR52N4, P2RY13, P2RY8, P3H2, PARP10, PARP14, PARP15, PARP9, PARVG, PCED1B, PDCD1, PDCD1LG2, PEAK1, PEAK3,
PF4V1, PFN1, PHF11, PIK3AP1, PIK3CD, PIK3IP1, PIK3R6, PIM2, PLA2G7, PLCB2, PLEKHG1, PLEKHO2, PLXNC1, PPIAL4C, PPM1M, PPP1R18, PRF1, PRKCH, PRKD2, PTPN1, PTPN6, PTPRCAP, PTPRJ, RABEP2, RAC2,
RASA2, RASAL3, RASGRP2, RECQL, RELB, RFTN1, RGL1, RGS18, RGS19, RHBDF2, RNF166, RNF44, RTP4, RUFY4, S100Z, S1PR4, SAMD9L, SAMHD1, SASH3, SCML4, SELPLG, SEMA3D, SEPTIN1, SERPINB9, SH2D2A,
SHKBP1, SIGLEC1, SIGLEC10, SIGLEC12, SIGLEC14, SIGLEC7, SIGLEC9, SIPA1, SIRPB2, SKAP2, SLC15A3, SLC25A32, SLCO2B1, SLFN11, SLFN12, SLFN12L, SLFN5, SMIM46, SNAP23, SNX2, SOCS1, SP110, SP140L, SPATA13, SPIC,
ST8SIA4, STAT2, STK10, STX7, SWAP70, SWSAP1, TAP1, TAPBP, TBC1D10C, TBC1D22A, TBX21, TBXAS1, TFEC, TIPE2, TLR7, TLR8, TLR9, TMC8, TMEM243, TMEM26, TMX3, TNFAIP2, TNFRSF1B, TNFSF13B, TOR3A,
TPK1, TRAF1, TRBC2, TREML1, TRGC2, TRGV2, TRGV4, TRGV8, TRIM21, TRIM22, TRIM34, TRIM38, TRIM56, TRPV2, UBA7, UBE2L6, UCP2, UMPS, UNC13D, USF1, UTP3, VAV1, VCAM1, VHL, VNN2,
VSIR, WAS, WASHC4, XAF1, XCL1, XCL2, ZBP1, ZNF548, ZNF792, ZNF830

Gene class: Tissue expression cluster 66: Lymphoid tissue - Immune response
